Organism: Homo sapiens
Source: DSigDB
Evidence: PubChem bioassay activity

Targets (15):
- CYP1A2 (cytochrome P450 family 1 subfamily A member 2)
- BAZ2B (bromodomain adjacent to zinc finger domain 2B): Potency 39.8107 uM
- SELE (selectin E)
- NFKB1 (nuclear factor kappa B subunit 1): Potency 8.9125 uM
- GMNN (geminin DNA replication inhibitor): Potency 12.5893 uM
- HIF1A (hypoxia inducible factor 1 subunit alpha): Potency 12.5893 uM
- SMAD3 (SMAD family member 3): Potency 1.0323 uM; Potency 2.8184 uM
- GFER (growth factor, augmenter of liver regeneration): AC50_uM 10.012 uM
- CYP2C9 (cytochrome P450 family 2 subfamily C member 9): Potency 31.6228 uM
- MPHOSPH8 (M-phase phosphoprotein 8): Potency 25.1189 uM
- CBX1 (chromobox 1): Potency 39.8107 uM
- EHMT2 (euchromatic histone lysine methyltransferase 2): Potency 11.2202 uM; Potency 12.5893 uM; Potency 21.1923 uM
- TDP1 (tyrosyl-DNA phosphodiesterase 1): Potency 11.2202 uM; Potency 17.7828 uM
- CYP3A4 (cytochrome P450 family 3 subfamily A member 4): Potency 12.5893 uM
- RGS4 (regulator of G protein signaling 4): Potency 23.7781 uM

Compound: yc-1
